Organism: Mus musculus
Source: Gene Ontology annotations
Aspect: molecular function
Evidence codes: IBA biological aspect of ancestor; IEA electronic annotation; ISO sequence orthology; ISS sequence or structural similarity

Genes annotated directly (2):
- Rfc1 (replication factor C (activator 1) 1): enables, ISS; IBA; ISO
- Atad5 (ATPase family, AAA domain containing 5): enables, ISS; IBA; IEA; ISO

GO term: DNA clamp unloader activity
Facilitating the opening of the ring structure of the PCNA complex, or any of the related sliding clamp complexes, and their removal from the DNA duplex, driven by ATP hydrolysis.
Identifier: GO:0061860
Synonyms: DNA clamp unloading activity
Parent terms: is a ATP-dependent activity, acting on DNA
